Disease: Nezelof syndrome
Species: Xenopus tropicalis
Database: Alliance of Genome Resources disease annotations
Description: A T cell deficiency that results from the disfunction or underdevelopment of the thymus.
Identifier: DOID:2012
Synonyms: immune defect due to absence of thymus; Nezelof's syndrome; T-cell immunodeficiency with thymic aplasia; thymic aplasia; thymic dysplasia with normal immunoglobulins; TIDTA
Parent terms: is a autosomal recessive disease; is a T cell deficiency
Evidence codes: IEA electronic annotation

Associated genes (1):
- foxn1 (forkhead box N1): implicated via orthology, IEA based on FOXN1 (Hsa)
